Microvillus inclusion disease
Homo sapiens, Orphanet rare diseases and associated genes

Microvillus inclusion disease (MVID) is a very rare and severe intestinal disease characterized by intractable neonatal secretory diarrhea persisting at bowel rest and specific histological features of the intestinal epithelium.

Identifier: ORPHA:2290
Parent terms: is a Intractable diarrhea of infancy; is a Congenital enteropathy involving intestinal mucosa development; is a Genetic intractable diarrhea of infancy

Associated genes (2):
- MYO5B (myosin VB): disease-causing germline mutation(s) (loss of function), PMID:20186687
- STX3 (syntaxin 3): disease-causing germline mutation(s) (loss of function), PMID:24726755
